# Arhgef39

Organism: Mus musculus
Source: miEAA, miRTarBase mature

microRNAs (6):
- mmu-miR-5133
- mmu-miR-5114
- mmu-miR-3068-5p
- mmu-miR-3089-5p
- mmu-miR-3475-3p
- mmu-miR-378a-3p
